abnormal ciliary epithelium morphology
Mus musculus, Mouse Genome Informatics, Mammalian Phenotype annotations of single-gene genotypes

any structural anomaly of the double layer lining the inner surfaces of the ciliary processes and the pars plana (i.e. the posterior portion of the ciliary body, aka orbicularis ciliari); the outer layer is the pigmented epithelium, which is composed of low cuboidal cells and is adjacent to the stroma and continuous with the retinal pigmented epithelium; the inner layer is formed by non-pigmented epithelium, a columnar epithelium, adjacent to the aqueous humor in the posterior chamber and continuous with the retina; these two layers of the epithelium are appositioned in their apical surfaces

Identifier: MP:0014175
Synonyms: abnormal ciliary body epithelium morphology; abnormal epithelium of ciliary body morphology; abnormal ocular ciliary epithelium morphology
Parent terms: is a abnormal ciliary body morphology

Genes whose perturbation gives this phenotype (2):
- Nectin1 (nectin cell adhesion molecule 1): Nectin1<tm1Ytk>/Nectin1<tm1Ytk> PMID:15728677
- Nectin3 (nectin cell adhesion molecule 3): Nectin3<tm1Ytk>/Nectin3<tm1Ytk> PMID:15728677
